Set: Congenital Absence Of Mandible
Species: Homo sapiens
Database: Harmonizome dataset DisGeNET Gene-Disease Associations
Link: https://www.disgenet.org/browser/0/1/0/C0685776
Set type: disease
Association: gene-disease associations curated from genetic association studies
Measurement: genetic association by data aggregation from genome-wide association and other genetic association studies

Genes (14):
- CDC45 (cell division cycle 45)
- CDC6 (cell division cycle 6)
- CDT1 (chromatin licensing and DNA replication factor 1)
- CHUK (component of inhibitor of nuclear factor kappa B kinase complex)
- COX7B (cytochrome c oxidase subunit 7B)
- FAM20C (FAM20C golgi associated secretory pathway kinase)
- GMNN (geminin DNA replication inhibitor)
- HCCS (holocytochrome c synthase)
- NDUFB11 (NADH:ubiquinone oxidoreductase subunit B11)
- ORC1 (origin recognition complex subunit 1)
- ORC4 (origin recognition complex subunit 4)
- ORC6 (origin recognition complex subunit 6)
- OTX2 (orthodenticle homeobox 2)
- PRRX1 (paired related homeobox 1)
